Organism: Homo sapiens
Source: Harmonizome dataset Pathway Commons Protein-Protein Interactions
Set type: interacting protein
Association: protein-protein associations from low-throughput or high-throughput protein-protein interaction data
Measurement: association by data aggregation

Genes (21):
LAMTOR4, LAMTOR3, DEPTOR, WNT2, UBC, LAMTOR1, ATXN1L, MPP3, AKT1S1, LAMTOR2, RRAGB, ATP6V1B2, RRAGA, RRAGD, SQSTM1, MTOR, MLST8, RPTOR, NOL8, LAMTOR5, TRAF6

Gene set: RRAGC
Ras-related GTP binding C. This gene encodes a member of the GTR/RAG GTP-binding protein family. The encoded protein is a monomeric guanine nucleotide-binding protein which forms a heterodimer with RRAGA and RRAGB and is primarily localized to the cytoplasm. The encoded protein promotes intracellular localization of the mTOR complex. Alternative splicing results in multiple transcript variants. [provided by RefSeq, Dec 2012] (NCBI Entrez Gene Database, 64121)
Link: http://www.ncbi.nlm.nih.gov/gene/64121
